Relations of Homo sapiens CCNC in curated interaction databases, through Pathway Commons

CCNC interacts with ACAD11 (BioGRID) [PMID 24981860]; ACP3 (BioGRID) [PMID 33961781]; ALAD (BioGRID) [PMID 33961781]; ALOX12B (BioGRID) [PMID 33961781]; APBB2 (IntAct) [PMID 32814053]; APOD (BioGRID) [PMID 33961781]; ASH2L (IntAct/BioGRID) [PMID 32296183]; AZGP1 (BioGRID) [PMID 33961781]; BLOC1S2 (IntAct/BioGRID) [PMID 32296183]; BRD4 (DIP/BioGRID) [PMID 20098423, 30554943, 32416067]; BTBD2 (IntAct/BioGRID) [PMID 32296183]; CALML5 (BioGRID) [PMID 33961781]; CASP14 (BioGRID) [PMID 33961781]; CASP6 (IntAct) [PMID 32814053]; CCHCR1 (IntAct/BioGRID) [PMID 32296183]; CCNH (BioGRID) [PMID 10993082]; CCNT1 (DIP) [PMID 20098423]; CCT2 (IntAct) [PMID 19047373]; CCT3 (IntAct) [PMID 19047373]; CCT4 (IntAct) [PMID 19047373]; CCT5 (IntAct) [PMID 19047373]; CCT6A (IntAct) [PMID 19047373]; CCT7 (IntAct) [PMID 19047373]; CCT8 (IntAct) [PMID 19047373]; CDK19 (IntAct/DIP/BioGRID) [PMID 19047373, 23602568, 23746844, 24981860, 25344755, 26186194 and 4 more].
CCNC interacts with CDK3 (BIND/IntAct/DIP/BioGRID/HPRD) [PMID 15084261, 25344755, 32296183]; CDK5 (IntAct) [PMID 25852190]; CDK8 (IntAct/DIP/BioGRID/HPRD) [PMID 7568034, 9150135, 9710619, 9734358, 10024883, 10353252 and 23 more]; CDK9 (DIP) [PMID 20098423]; CDKN2B (IntAct/BioGRID) [PMID 32296183]; CDSN (BioGRID) [PMID 33961781]; CFAP53 (IntAct/BioGRID) [PMID 32296183]; CHI3L2 (BioGRID) [PMID 33961781]; CISH (BioGRID) [PMID 18508766]; CKS1B (IntAct/BioGRID) [PMID 32296183]; CPA4 (BioGRID) [PMID 33961781]; CREBBP (BioGRID) [PMID 9710619]; CRX (IntAct/BioGRID) [PMID 25416956, 31515488]; CTSH (BioGRID) [PMID 33961781]; CTSV (BioGRID) [PMID 33961781]; DMKN (BioGRID) [PMID 33961781]; DNAJC12 (BioGRID) [PMID 33961781]; DYDC1 (IntAct/BioGRID) [PMID 25416956]; ECM1 (BioGRID) [PMID 33961781]; ERCC3 (BioGRID) [PMID 10993082]; ESR1 (IntAct/BioGRID) [PMID 11867769, 31527615]; ESR2 (BioGRID) [PMID 11867769]; ETV6 (BioGRID) [PMID 32296183]; FAM161A (IntAct/BioGRID) [PMID 32296183]; FAM50B (IntAct/BioGRID) [PMID 32296183].
CCNC interacts with FAM90A1 (IntAct/BioGRID) [PMID 32296183]; FAM9C (BioGRID) [PMID 33961781]; FBXL19 (BioGRID) [PMID 33961781]; FBXW7 (BioGRID) [PMID 23322298]; FLG (BioGRID) [PMID 33961781]; FLG2 (BioGRID) [PMID 33961781]; FOXP1 (BioGRID) [PMID 32296183]; FOXP2 (IntAct/BioGRID) [PMID 25416956]; FOXR2 (IntAct/BioGRID) [PMID 32296183]; GADD45GIP1 (IntAct/BioGRID) [PMID 32296183]; GATA1 (IntAct/DIP) [PMID 17132730]; GCN1 (IntAct) [PMID 19047373]; GFAP (IntAct) [PMID 32814053]; GLE1 (IntAct) [PMID 32814053]; GLUL (BioGRID) [PMID 33961781]; GLYR1 (IntAct/BioGRID) [PMID 25416956]; GM2A (BioGRID) [PMID 33961781]; GOLGA2 (IntAct/BioGRID) [PMID 25416956]; GPC4 (IntAct/BioGRID) [PMID 21516116]; GSDMA (BioGRID) [PMID 33961781]; GTF2F1 (BioGRID) [PMID 9121429]; HACE1 (BioGRID) [PMID 35343092]; HNRNPD (BioGRID) [PMID 26318153]; HSPB1 (IntAct/BioGRID) [PMID 25277244]; HTT (IntAct) [PMID 32814053].
CCNC interacts with IGFBP6 (BioGRID) [PMID 33961781]; IL37 (BioGRID) [PMID 33961781]; ISY1 (IntAct/BioGRID) [PMID 32296183]; KLK10 (BioGRID) [PMID 33961781]; KLK7 (BioGRID) [PMID 33961781]; KPRP (BioGRID) [PMID 33961781]; KRT13 (IntAct/BioGRID) [PMID 25416956, 31515488]; KRT15 (IntAct/BioGRID) [PMID 25416956]; KRT16 (IntAct/BioGRID) [PMID 32296183]; KRT27 (IntAct/BioGRID) [PMID 32296183]; KRT31 (IntAct/BioGRID) [PMID 25416956, 32296183]; KRT34 (IntAct/BioGRID) [PMID 32296183]; LAMP2 (IntAct) [PMID 32814053]; LCN2 (IntAct/BioGRID) [PMID 32296183, 33961781]; LGALS7 (BioGRID) [PMID 33961781]; LGALS7B (BioGRID) [PMID 33961781]; LORICRIN (BioGRID) [PMID 33961781]; LZIC (IntAct/BioGRID) [PMID 28514442]; LZTS2 (IntAct/BioGRID) [PMID 25416956]; MBD3 (IntAct/BioGRID) [PMID 32296183]; MBIP (IntAct/BioGRID) [PMID 25416956]; MCM2 (BioGRID) [PMID 12392551]; MED1 (IntAct/DIP/BioGRID/HPRD) [PMID 10024883, 15175163, 17132730, 18391015, 20098423, 20133760 and 4 more]; MED10 (IntAct/DIP/BioGRID) [PMID 10882111, 15175163, 17404243, 24981860, 26186194, 28514442 and 2 more]; MED11 (IntAct/BioGRID/HPRD) [PMID 15175163, 24981860, 28514442, 33961781, 35271311].
CCNC interacts with MED12 (IntAct/DIP/BioGRID/HPRD) [PMID 15175163, 17404243, 19047373, 20098423, 20133760, 24981860 and 4 more]; MED12L (IntAct/BioGRID) [PMID 24981860, 26186194, 28514442, 33961781]; MED13 (IntAct/DIP/BioGRID/HPRD) [PMID 15175163, 19047373, 20098423, 24981860, 26186194, 28514442 and 2 more]; MED13L (IntAct/BioGRID) [PMID 24981860, 26186194, 28514442, 33961781]; MED14 (IntAct/BioGRID/HPRD) [PMID 9734358, 10024883, 15175163, 19047373, 24981860, 26186194 and 3 more]; MED15 (IntAct/DIP/BioGRID) [PMID 20098423, 24981860, 26186194, 28514442, 33961781]; MED16 (IntAct/DIP/BioGRID/HPRD) [PMID 15175163, 17132730, 24981860, 26186194, 28514442, 33961781]; MED17 (IntAct/DIP/BioGRID/HPRD) [PMID 15175163, 17132730, 17404243, 24981860, 26186194, 28514442 and 1 more]; MED18 (IntAct/BioGRID/HPRD) [PMID 15175163, 20133760, 24981860, 26186194, 28514442, 33961781]; MED19 (IntAct/DIP/BioGRID/HPRD) [PMID 15175163, 17132730, 21729782, 23563140, 24981860, 26186194 and 3 more]; MED20 (IntAct/DIP/BioGRID/HPRD) [PMID 15175163, 17132730, 17404243, 24981860, 26186194, 28514442 and 2 more]; MED21 (IntAct/DIP/BioGRID/HPRD) [PMID 9710619, 9734358, 10024883, 15175163, 17132730, 24981860 and 4 more]; MED22 (IntAct/BioGRID/HPRD) [PMID 15175163, 24981860, 26186194, 28514442, 33961781, 35271311]; MED23 (IntAct/BioGRID/HPRD) [PMID 15175163, 24981860, 25281560, 26186194, 28514442, 33961781]; MED24 (IntAct/DIP/BioGRID/HPRD) [PMID 10024883, 15175163, 17404243, 19047373, 24981860, 26186194 and 2 more]; MED25 (IntAct/BioGRID) [PMID 28514442, 33961781, 35271311]; MED26 (IntAct/DIP/BioGRID) [PMID 17404243, 20098423, 21729782, 24981860]; MED27 (IntAct/BioGRID) [PMID 24981860, 26186194, 28514442, 33961781, 35271311]; MED28 (IntAct/BioGRID/HPRD) [PMID 15175163, 20133760, 24981860, 26186194, 28514442, 33961781 and 1 more]; MED29 (IntAct/BioGRID/HPRD) [PMID 15175163, 24981860, 26186194, 28514442, 33961781, 35271311]; MED30 (IntAct/BioGRID/HPRD) [PMID 15175163, 24981860, 26186194, 33961781]; MED31 (IntAct/BioGRID/HPRD) [PMID 15175163, 24981860, 26186194, 28514442, 33961781, 35271311]; MED4 (IntAct/BioGRID/HPRD) [PMID 15175163, 24981860, 25281560, 26186194, 28514442, 33961781 and 1 more]; MED6 (IntAct/BioGRID/HPRD) [PMID 9734358, 10024883, 10993082, 15175163, 24981860, 26186194 and 3 more]; MED7 (IntAct/BioGRID/HPRD) [PMID 15175163, 24981860, 26186194, 28514442, 33961781].
CCNC interacts with MED8 (IntAct/BioGRID/HPRD) [PMID 12584197, 15175163, 24981860, 26186194, 28514442, 33961781]; MED9 (IntAct/BioGRID/HPRD) [PMID 15175163, 24981860, 28514442, 33961781, 35271311]; MEOX2 (IntAct/BioGRID) [PMID 25416956, 32296183]; MGST3 (IntAct/BioGRID) [PMID 25416956]; MTBP (BioGRID) [PMID 30695077]; MYO15B (BioGRID) [PMID 32296183]; NCCRP1 (BioGRID) [PMID 33961781]; NDUFB7 (IntAct/BioGRID) [PMID 32296183]; NDUFV2 (IntAct/BioGRID) [PMID 32296183, 32814053, 33961781]; NEFL (BioGRID) [PMID 25416956]; NMNAT1 (IntAct/BioGRID) [PMID 25416956, 31515488]; NRBF2 (IntAct/BioGRID) [PMID 32296183]; PAX5 (IntAct/BioGRID) [PMID 32296183]; PBXIP1 (IntAct/BioGRID) [PMID 25416956, 33961781]; PLEKHO2 (IntAct/BioGRID) [PMID 32296183]; PLIN3 (IntAct/BioGRID) [PMID 32296183]; PNMA5 (IntAct/BioGRID) [PMID 25416956, 31515488]; POF1B (BioGRID) [PMID 33961781]; POLR2A (BioGRID/HPRD) [PMID 9710619, 24981860]; POLR2B (BioGRID) [PMID 24981860]; POLR2C (BioGRID) [PMID 24981860]; POLR2E (BioGRID) [PMID 24981860]; POLR2H (BioGRID) [PMID 24981860]; POLR2I (BioGRID) [PMID 24981860]; POU6F2 (IntAct/BioGRID) [PMID 32296183].
CCNC interacts with PRKDC (IntAct) [PMID 19047373]; PRKN (BioGRID) [PMID 35256949]; PRPF18 (IntAct/BioGRID) [PMID 32296183]; PRPF40A (IntAct) [PMID 32814053]; PUF60 (IntAct/BioGRID) [PMID 25416956]; RB1 (IntAct/BioGRID) [PMID 15084261]; RBM41 (IntAct/BioGRID) [PMID 32296183]; REL (IntAct/BioGRID) [PMID 32296183]; RFC5 (IntAct/BioGRID) [PMID 32296183]; RIBC1 (IntAct/BioGRID) [PMID 32296183]; RNASE7 (BioGRID) [PMID 33961781]; RPA2 (IntAct/BioGRID) [PMID 32296183]; RUSC1 (IntAct/BioGRID) [PMID 32296183]; S100A7 (BioGRID) [PMID 33961781]; S100A7A (BioGRID) [PMID 33961781]; S100A9 (BioGRID) [PMID 33961781]; S100P (BioGRID) [PMID 33961781]; SBSN (BioGRID) [PMID 33961781]; SDR9C7 (BioGRID) [PMID 33961781]; SERPINA12 (BioGRID) [PMID 33961781]; SERPINA3 (BioGRID) [PMID 33961781]; SERPINB13 (BioGRID) [PMID 33961781]; SERPINB3 (BioGRID) [PMID 33961781]; SERPINB4 (BioGRID) [PMID 33961781]; SERPINB7 (BioGRID) [PMID 33961781].
CCNC interacts with SERTAD3 (IntAct/BioGRID) [PMID 32296183]; SH3GLB1 (IntAct) [PMID 32814053]; SHC3 (IntAct/BioGRID) [PMID 32296183]; SMAD1 (IntAct) [PMID 19914168]; SMARCA2 (HPRD) [PMID 9710619]; SMARCB1 (HPRD) [PMID 9710619]; SMARCC1 (HPRD) [PMID 9710619]; SMARCC2 (HPRD) [PMID 9710619]; SMARCD1 (HPRD) [PMID 9710619]; SOCS2 (BioGRID) [PMID 18508766]; SPAG8 (IntAct/BioGRID) [PMID 32296183]; SPEN (IntAct/BioGRID) [PMID 26186194, 28514442, 33961781]; SPRED1 (IntAct) [PMID 32814053]; SRCAP (IntAct) [PMID 32296183]; SULT2B1 (BioGRID) [PMID 33961781]; TADA3 (IntAct/BioGRID) [PMID 25416956]; TCEANC (IntAct/BioGRID) [PMID 32296183]; TCP1 (IntAct) [PMID 19047373]; TEPSIN (IntAct/BioGRID) [PMID 32296183]; TEX12 (IntAct/BioGRID) [PMID 32296183]; TGM1 (BioGRID) [PMID 33961781]; TGM3 (BioGRID) [PMID 33961781]; TP53BP1 (IntAct/BioGRID) [PMID 29656893]; TP63 (BioGRID) [PMID 21988832]; TRAF3IP3 (IntAct/BioGRID) [PMID 32296183].
CCNC interacts with TRIM25 (BioGRID) [PMID 29117863]; TRIM39 (IntAct/BioGRID) [PMID 25416956, 31515488]; TRIM54 (BioGRID) [PMID 31391242]; TYMP (BioGRID) [PMID 33961781]; UBAC1 (IntAct) [PMID 31413325]; UBE2K (IntAct/BioGRID) [PMID 32296183]; VHL (IntAct/BioGRID) [PMID 32296183]; VTA1 (IntAct/BioGRID) [PMID 32296183]; XKR4 (BioGRID) [PMID 33961781]; ZC3H13 (BioGRID) [PMID 20133760]; ZFP90 (IntAct/BioGRID) [PMID 32296183]; ZNF18 (IntAct/BioGRID) [PMID 21516116, 25416956, 31515488]; ZNF350 (BioGRID) [PMID 33961781]; ZNF426 (IntAct/BioGRID) [PMID 32296183]; ZNF521 (BioGRID) [PMID 32296183]; ZNF620 (IntAct/BioGRID) [PMID 32296183]; ZNF688 (IntAct/BioGRID) [PMID 32296183]; ZNF785 (BioGRID) [PMID 32296183]; ZNF792 (IntAct/BioGRID) [PMID 32296183].
CCNC is in a complex with ACTL6A (CORUM) [PMID 9710619]; CCNH (CORUM) [PMID 9710619]; CDK19 (IntAct/CORUM) [PMID 14681455, 15175163, 22117896, 23563140]; CDK3 (IntAct/CORUM) [PMID 14681455, 15084261, 25180339]; CDK8 (IntAct/CORUM) [PMID 9710619, 9734358, 10024883, 10198638, 10353252, 10882111 and 10 more]; CREBBP (CORUM) [PMID 9710619]; DRAP1 (CORUM) [PMID 9710619]; EP300 (CORUM) [PMID 11867769]; ERCC3 (CORUM) [PMID 9710619]; ESR1 (CORUM) [PMID 11867769]; ESR2 (CORUM) [PMID 11867769]; GTF2B (CORUM) [PMID 9710619]; GTF2E1 (CORUM) [PMID 9710619]; GTF2F1 (CORUM) [PMID 9710619]; GTF2H1 (CORUM) [PMID 9710619]; GTF2H3 (CORUM) [PMID 9710619]; KAT2B (CORUM) [PMID 9710619]; MED1 (CORUM) [PMID 10024883, 10198638, 10882111, 11834832, 11867769, 15175163 and 1 more]; MED10 (CORUM) [PMID 9734358, 10198638, 10882111, 11867769, 15175163]; MED11 (CORUM) [PMID 15175163]; MED12 (IntAct/CORUM) [PMID 10198638, 10882111, 11834832, 11867769, 14681455, 15175163 and 3 more]; MED13 (IntAct/CORUM) [PMID 10198638, 10882111, 11834832, 11867769, 14681455, 15175163 and 3 more]; MED13L (CORUM) [PMID 15175163]; MED14 (CORUM) [PMID 9734358, 10024883, 10198638, 10882111, 11416138, 11834832 and 2 more]; MED15 (CORUM) [PMID 11834832, 15175163].
CCNC is in a complex with MED16 (CORUM) [PMID 10198638, 10882111, 11867769, 15175163]; MED17 (CORUM) [PMID 10198638, 10882111, 11834832, 11867769, 15175163]; MED18 (CORUM) [PMID 15175163]; MED19 (CORUM) [PMID 15175163]; MED20 (CORUM) [PMID 10882111, 11867769, 15175163]; MED21 (CORUM) [PMID 9710619, 9734358, 10024883, 10198638, 10882111, 11834832 and 2 more]; MED22 (CORUM) [PMID 15175163]; MED23 (CORUM) [PMID 9734358, 10353252, 11416138, 11834832, 11867769, 15175163]; MED24 (CORUM) [PMID 10024883, 10198638, 10882111, 11834832, 11867769, 15175163]; MED25 (CORUM) [PMID 11834832, 15175163]; MED26 (CORUM) [PMID 11834832, 15175163]; MED27 (CORUM) [PMID 10198638, 10882111, 15175163]; MED28 (CORUM) [PMID 15175163]; MED29 (CORUM) [PMID 15175163]; MED30 (CORUM) [PMID 15175163]; MED31 (CORUM) [PMID 10024883, 10198638, 10882111, 15175163]; MED4 (CORUM) [PMID 10198638, 15175163]; MED6 (CORUM) [PMID 9734358, 10024883, 10198638, 10882111, 11416138, 11834832 and 3 more]; MED7 (CORUM) [PMID 10353252, 10882111, 11834832, 11867769, 15175163, 15808511]; MED8 (CORUM) [PMID 15175163]; MED9 (CORUM) [PMID 15175163]; NCOA1 (CORUM) [PMID 11867769]; PCSK4 (CORUM) [PMID 9710619]; POLR2A (CORUM) [PMID 9710619]; SMARCA2 (CORUM) [PMID 9710619].
CCNC is in a complex with SMARCA4 (CORUM) [PMID 9710619]; SMARCB1 (CORUM) [PMID 9710619]; SMARCC1 (CORUM) [PMID 9710619]; SMARCC2 (CORUM) [PMID 9710619]; SMARCD1 (CORUM) [PMID 9710619]; SMARCE1 (CORUM) [PMID 9710619]; TBP (CORUM) [PMID 9710619]; THRA (CORUM) [PMID 10198638]; THRAP3 (CORUM) [PMID 10198638, 10882111].